Organism: Sus scrofa
Source: Gene Ontology annotations
Aspect: cellular component
Evidence codes: IBA biological aspect of ancestor; IEA electronic annotation; ISS sequence or structural similarity

Genes annotated directly (7):
- SLC1A1 (solute carrier family 1 member 1): is active in, IEA | located in, IEA
- RAB14 (RAB14, member RAS oncogene family): is active in, IBA | located in, IEA; ISS
- MYO5A (myosin VA): colocalizes with, IEA
- APP (amyloid beta precursor protein): located in, ISS
- MLC1 (modulator of VRAC current 1): located in, ISS
- ITGB1 (integrin subunit beta 1): located in, IEA; ISS
- RAB11A (RAB11A, member RAS oncogene family): located in, ISS; IEA

Genes annotated directly: is active in, IBA (17):
- FCHSD2 (FCH and double SH3 domains 2)
- RAB11B (RAB11B, member RAS oncogene family)
- RAB4A (RAB4A, member RAS oncogene family)
- RAB4B (RAB4B, member RAS oncogene family)
- RAB25 (RAB25, member RAS oncogene family)
- RAB10 (RAB10, member RAS oncogene family)
- LOC110258247
- WASHC1 (WASH complex subunit 1)
- A0A4X1SMP0
- INHCA (inhibitor of carbonic anhydrase)
- RAB11FIP5 (RAB11 family interacting protein 5)
- TBC1D12 (TBC1 domain family member 12)
- DENND6B (DENN domain containing 6B)
- RASSF9 (Ras association domain family member 9)
- LTF (lactotransferrin)
- MELTF (melanotransferrin)
- FCHSD1 (FCH and double SH3 domains 1)

Genes annotated directly: located in, IEA (70):
INPP5F, ARHGAP44, SNF8, ITSN1, COMMD1, TPP1, MICALL2, RAB11FIP1, ARFGEF2, SGK3, GPER1, VPS52, RAB17, DNM2, AP1G1, OPTN, MCTP1, RAP2A, SLC31A1, LAMP5, ACKR1, VTI1B, TUBG2, TFRC, TBC1D17,
UNC13D, VPS16, LZTR1, VPS50, BAIAP3, RABGEF1, RABEP1, RAP2B, FER1L6, LMTK2, KCNK1, TNF, AVL9, VAMP8, DNM3, BACE1, RAB11FIP3, ACKR2, CLN3, RAN, AMOTL2, VIPAS39, CFTR, RNF11, VPS51,
VPS53, HFE, DYNC1I1, TMEM230, RELCH, SH3TC2, SLC31A2, SLC9B2, PLA2G3, RAP2C, RAB13, LOC100622718, RAB8A, AQP2, LDLRAP1, TMUB1, VPS33B, TUBGCP4, ATP9A, NISCH

Genes annotated directly: is active in, IBA | located in, IEA (9):
- ATP11A (ATPase phospholipid transporting 11A)
- ATP11B (ATPase phospholipid transporting 11B (putative))
- CD22 (CD22 molecule)
- DENND6A (DENN domain containing 6A)
- PHETA1 (PH domain containing endocytic trafficking adaptor 1)
- PHETA2 (PH domain containing endocytic trafficking adaptor 2)
- SLC9A6 (solute carrier family 9 member A6)
- SLC9A9 (solute carrier family 9 member A9)
- TF (transferrin)

Further genes annotated to more specific terms (58):
- EHD4 (EH domain containing 4)
- LOC100518860
- NTRK1 (neurotrophic receptor tyrosine kinase 1)
- ATP11C (ATPase phospholipid transporting 11C)
- SLC9A7 (solute carrier family 9 member A7)
- ATG9A (autophagy related 9A)
- TPCN1 (two pore segment channel 1)
- RAB11FIP2 (RAB11 family interacting protein 2)
- STX11 (syntaxin 11)
- ABHD17C (abhydrolase domain containing 17C, depalmitoylase)
- SLC26A7 (solute carrier family 26 member 7)
- SLC36A2 (solute carrier family 36 member 2)
- SLC9A5 (solute carrier family 9 member A5)
- ZFYVE27 (zinc finger FYVE-type containing 27)
- ZDHHC2 (zinc finger DHHC-type palmitoyltransferase 2)
- ABHD17B (abhydrolase domain containing 17B, depalmitoylase)
- SLC9A3 (solute carrier family 9 member A3)
- AKAP5 (A-kinase anchoring protein 5)
- SCAMP4 (secretory carrier membrane protein 4)
- SYT5 (synaptotagmin 5)
- BOK (BCL2 family apoptosis regulator BOK)
- SNX18 (sorting nexin 18)
- CD274 (CD274 molecule)
- ADAMTS9 (ADAM metallopeptidase with thrombospondin type 1 motif 9)
- EHD2 (EH domain containing 2)
- SLC39A4 (solute carrier family 39 member 4)
- PDLIM4 (PDZ and LIM domain 4)
- VPS26B (VPS26 retromer complex component B)
- SORL1 (sortilin related receptor 1)
- WIPI1 (WD repeat domain, phosphoinositide interacting 1)
- EIPR1 (EARP complex and GARP complex interacting protein 1)
- SORCS2 (sortilin related VPS10 domain containing receptor 2)
- SCAMP2 (secretory carrier membrane protein 2)
- LOC102167784
- PACSIN2 (protein kinase C and casein kinase substrate in neurons 2)
- FZD7 (frizzled class receptor 7)
- NEU3 (neuraminidase 3)
- RAB11FIP4 (RAB11 family interacting protein 4)
- ACAP1 (ArfGAP with coiled-coil, ankyrin repeat and PH domains 1)
- INPP4A (inositol polyphosphate-4-phosphatase type I A)
- SCAMP1 (secretory carrier membrane protein 1)
- ENTREP1 (endosomal transmembrane epsin interactor 1)
- NDRG1 (N-myc downstream regulated 1)
- MICALL1 (MICAL like 1)
- NSG1 (neuronal vesicle trafficking associated 1)
- RAB12 (RAB12, member RAS oncogene family)
- ABCB11 (ATP binding cassette subfamily B member 11)
- ARF6 (ADP ribosylation factor 6)
- SCAMP3 (secretory carrier membrane protein 3)
- EHD1 (EH domain containing 1)
- STX12 (syntaxin 12)
- EHD3 (EH domain containing 3)
- LOC100152536 (ATP binding cassette subfamily C member 4 (PEL blood group))
- LOC110255845
- ATP13A3 (ATPase 13A3)
- LOC106505329
- CLIP3 (CAP-Gly domain containing linker protein 3)
- SCAMP5 (secretory carrier membrane protein 5)

GO term: recycling endosome
An organelle consisting of a network of tubules that functions in targeting molecules, such as receptors transporters and lipids, to the plasma membrane.
Identifier: GO:0055037
Synonyms: endosomal recycling compartment
Parent terms: is a endosome
Child terms with annotated genes: recycling endosome membrane (75); peri-centrosomal recycling endosome (1); postsynaptic recycling endosome (5); EARP complex (5)
